Transcription factor: BATF2 (basic leucine zipper ATF-like transcription factor 2)
Species: Homo sapiens
Database: ChEA3 tissue library, innate immunity
Content: genes co-expressed with the factor in samples of this tissue

Co-expressed genes (300):
PML, ETV7, SLC25A28, IL27, SHFL, IL15RA, APOL2, APOL1, RIGI, RNF19B, RTP4, IFI44, SOCS1, PANX1, NOD1, IL15, NECTIN2, RIPK1, ARID5A, DHX58, ACOD1, ZBTB42, GCH1, CTNNBL1, GBP1P1,
SLAMF7, HELZ2, IL1RN, PHF11, SSTR2, ACOX3, CGAS, TDRD7, DYNLT1, OASL, ATP10A, PDGFRL, N4BP2L1, RELA, NEURL3, GPR132, CD40, FFAR3, BLZF1, GBP2, ISG20, ADPRS, RND1, ITPKC, PTGES3P1,
HAPLN3, TICAM2, HERC6, SLCO3A1, PTX3, RSAD2, MOV10, NCOA7, STAT4, TRAF3IP2, CDC42EP2, CNP, MX2, PARP12, GTF2B, HES4, IFI35, TNFSF9, CMPK2, TRIM25, IFIH1, SLAMF1, DDX60L, ZNF277, SP140L,
TRIM26, DNAAF1, TICAM1, PRPF3, OGFR, DCP1A, OSR2, RHCG, IL10, MASTL, TMEM63B, MEFV, RBCK1, IL7, SPSB1, APOL6, TRIP10, GBP1, STIMATE-MUSTN1, VPS9D1, CR1L, ELK1, SOCS3, TMEM140, HDX,
ZNFX1, PHACTR4, ZC3HAV1, WBP4, DUSP2, ICAM1, TRIM5, CD274, TNFAIP8, STX5, TRIM21, ANO7L1, PTGIR, EPSTI1, ANGPTL4, TMEM106A, ADA, IFIT3, HESX1, MAMLD1, CCL5, MMAA, TRADD, CASP10, NOCT,
CASP5, CFAP99, TNIP3, ISG15, TMEM62, TENT2, TRAF1, FBXO6, DYRK3, TMEM217, BLVRA, CMAHP, GNRH2, ARL5B, ABTB2, NKX3-1, ZNRF2, ATXN7L1, HERC5, PXT1, IRF1, BCL3, HPN, CCDC9, IFIT5,
CCL4, CYP7B1, KLF9, PGM5, STAT5A, ZNF200, TNIP1, SOD2, RTCB, PRDM8, RDH14, IFIT1, CEBPD, LRRC32, BCL2A1, EHD1, LAP3, RHOU, DNAJB6, MUC1, GTPBP1, PNPT1, ZC3H12A, NIPAL4, RP11-234B24.6,
CMTR1, TNFAIP3, CYRIA, RPS6KC1, GBP3, PI4K2B, PARP14, NAPA, NFKB2, CCL4L2, LCP2, IL10RA, BAG1, RNF122, SMIM3, CCNJ, SCN1B, LACTB, ELOVL7, RIN2, ACOT9, STRIP2, ADRB2, OXTR, RBM7,
IRF2, PFKFB3, CDCA4, PALS1, SPATA31E1, TTC38, GFPT2, PLSCR1, SECTM1, RIPK2, DDX60, CTD-3088G3.8, HLX, MGAM, CLCF1, FAM177A1, SQOR, PARP10, PLEKHN1, OPTN, C11orf96, PARP11, PTPN1, RNF31, TP53INP2,
STIMATE, SMTNL1, TNFAIP2, DRAM1, PLGRKT, KISS1R, TMPRSS13, UBE2S, MRPS24, XAF1, HAS1, RP5-966M1.6, TMEM54, PNRC1, RIPOR3, LIMK2, RP11-12A2.1, SERPINB1, GCNT4, RNF149, LILRB2, C1orf21, N4BP1, STAT2, TSLP,
ELL, UBE2Z, SMCO4, HCG4P11, DCUN1D3, CCRL2, TEC, FPGS, USP18, TJP2, AIM2, GRAMD2B, PPP3CC, RBBP8, RP11-726G1.1, XXBAC-BCX360G3.2, XXBAC-BPG554J19.2, B4GALT5, TAP1, HIVEP2, MOB3C, SAV1, BLACE, CASP4, LITAF,
GBP4, NDST2, RAPGEF2, TGM7, CASP7, CCDC71L, OSER1, GPR42, SBNO2, TRIP4, MAX, PELI1, WI2-1896O14.1, PRLR, PPP2R2A, FSD1L, TRIM14, EZH2, ABI1, LHX2, RAD9A, HLA-F, GPRC5A, CTD-2521M24.13, BPGM
